Organism: Homo sapiens
Source: Harmonizome dataset COMPARTMENTS Curated Protein Localization Evidence Scores
Set type: cellular component
Association: protein-cellular component associations by integrating evidence from manual literature curation
Measurement: association by literature curation

Genes (217):
ATP8B1 ATP6V0A4 SLC46A1 SLC26A4 SLC26A6 SLC14A2 MAL2 ABCC2 KCNMA1 CFTR AQP2 AQP5 AKAP7 NAALADL1 ATP6V1B1 DUOX1 SLC67A1 SLC22A12 CRB3 CRB1 AJAP1 SLC3A2 PATJ SLC23A1 SLC30A5
SLC34A2 CYP4A11 ATP6V0D2 CIB1 DSTYK NHS AQP1 NOD1 HYAL2 DPEP1 SLC7A5 RAB14 CBLIF SLC22A11 TCIRG1 TEK SLC11A2 MPDZ CRIPTO SLC17A3 CYP4F2 TF PKHD1 SCNN1A RHCG
SI DPP4 P2RX2 EPCAM GPR143 SLC29A1 LCT SLC23A2 MGAM MUC17 PFKM MAL UMOD PARD3 STX3 SLC22A13 SLC2A5 ENPEP SLC22A5 IL6R CYP4F12 MARVELD2 CD34 CA4 NRG1
CUBN THY1 ADAM17 SLC22A4 SHROOM4 MTDH LRP2 SLC12A3 SLC26A9 SLC6A20 PODXL MUC13 TLR9 ATP6V1E1 VANGL2 CAV1 SHROOM2 BST2 PLET1 PTPRO RAB17 PDGFRB AMN GPIHBP1 MUC1
SHROOM3 PTH1R ANXA13 ABCG5 USH2A PSEN1 ABCG8 SHANK2 SLC34A3 PSEN2 HSP90AB1 CLDND1 STXBP3 PRKCI KNCN PRKCZ DAB2 MIP KCNN4 SLC9A1 EMP2 CD55 NOX4 P2RY1 P2RY4
AMOTL2 AMOTL1 LHFPL5 ERBB2 ERBB3 CD300LG F2RL2 CLDN1 CLDN4 DSG1 SLC9A3 KISS1 RAB27B RAB27A EZR KCNA1 ANO1 KCNA5 GJB6 STK39 ADGRG2 UPK1B OTOA OCLN PDPN
PIP LZTS1 SLC12A1 CHRNA7 SLC12A2 SLCO2B1 S100G ATP2B2 TMEM114 SLC4A7 PROM1 BMPR2 GJA1 PRKAA1 ABCA7 SLC10A2 TRPV5 SLC39A4 VAMP3 ATP1B2 ATP1B1 MSN DDR2 DSG2 SLC34A1
OXTR ACY3 GNAT3 PTK2 PDZK1 FN1 MYO1A KCNE4 CLCN3 TJP3 TJP1 ATP1A1 CACNB3 GNAT1 ATP6V0D1 STC1 ABCG2 AP2A1 IGFBP2 EGFR SLC5A1 MYO7A ATP6V1A UPK2 CD9
GP2 UPK3A SLC26A3 KCNK1 SPTBN2 TRPM6 MLC1 KCNJ10 AKR1A1 CDH2 FZD3 CYBA CHRFAM7A NHERF1 ADRB2 NHERF2 AQP8

Gene set: apical plasma membrane
The region of the plasma membrane located at the apical end of the cell. (Gene Ontology, GO_0016324)
